# miR-210-3p (seed UGUGCGU)

Organism: Homo sapiens
Source: TargetScanHuman 8.0
Method: default predictions from seed matches in 3' UTRs; a lower score predicts stronger repression

Members: hsa-miR-210-3p CUGUGCGUGUGACAGCGGCUGA

Cumulative weighted context++ score -0.4 or lower (13):
- MIGA2 (mitoguardin 2)
- MEX3B (mex-3 RNA binding family member B)
- FGFRL1 (fibroblast growth factor receptor like 1)
- DENND6A (DENN domain containing 6A)
- DIMT1 (DIM1 rRNA methyltransferase and ribosome maturation factor)
- AC137932.1
- FAM89B (family with sequence similarity 89 member B)
- ELFN2 (extracellular leucine rich repeat and fibronectin type III domain containing 2)
- B4GALT5 (beta-1,4-galactosyltransferase 5)
- COXFA4 (cytochrome c oxidase associated subunit FA4)
- ST3GAL3 (ST3 beta-galactoside alpha-2,3-sialyltransferase 3)
- ISCU (iron-sulfur cluster assembly enzyme)
- SCARA3 (scavenger receptor class A member 3)

Score from -0.4 to -0.2 (18):
- PPTC7 (protein phosphatase targeting COQ7)
- AC010327.2
- MID1IP1 (MID1 interacting protein 1)
- SYNGAP1 (synaptic Ras GTPase activating protein 1)
- BDNF (brain derived neurotrophic factor)
- E2F3 (E2F transcription factor 3)
- RAP2B (RAP2B, member of RAS oncogene family)
- GPD1L (glycerol-3-phosphate dehydrogenase 1 like)
- SEPTIN8 (septin 8)
- CPEB2 (cytoplasmic polyadenylation element binding protein 2)
- BAZ2B (bromodomain adjacent to zinc finger domain 2B)
- CYGB (cytoglobin)
- KLF7 (KLF transcription factor 7)
- CDIP1 (cell death inducing p53 target 1)
- USP6NL (USP6 N-terminal like)
- KMT2D (lysine methyltransferase 2D)
- DTX1 (deltex E3 ubiquitin ligase 1)
- ZNF462 (zinc finger protein 462)

Score weaker than -0.2, or not scored (11):
ATG7, CELF2, CLUH, EFNA3, HIF3A, KCMF1, MEF2A, NFIX, PCYT2, TET2, ZNF74
